PMC4172779-13048 2014 87 MOESM1 ESM.pdf-142-ZNF383 ZNF383
Homo sapiens, Enrichr library Rummagene transcription factors

Study: PMC4172779
Set type: gene sets mined from supplementary tables of open-access papers
Resource: https://rummagene.com/

Genes (32):
ADGRA3, ADGRF3, CCDC185, CLEC4C, CLEC4F, CNBD1, COMMD6, DCLK2, FAM43B, FNDC7, GIMAP1, GIMAP7, KCNV2, OIT3, OLIG3, PLPPR5, POFUT4, RNF133, SDE2, SLC30A8, SPRR4, SSBP4, STKLD1, SYNE4, TDRD5,
TMEM252, TMEM273, UBL4B, WBP2NL, XIRP1, ZBTB49, ZNF169
